Disease: Intellectual disability-autism-speech apraxia-craniofacial dysmorphism syndrome
Species: Homo sapiens
Database: Orphanet rare diseases and associated genes
Description: A rare, syndromic intellectual disability characterized by developmental delay, speech apraxia, autism with stereotypies, intellectual disability and unspecific dysmorphic facial features. Seizures or isolated EEG abnormalities may also be associated.
Identifier: ORPHA:529965
Parent terms: is a Multiple congenital anomalies/dysmorphic syndrome-intellectual disability; is a Genetic multiple congenital anomalies/dysmorphic syndrome-intellectual disability

Associated genes (1):
- CHD1 (chromodomain helicase DNA binding protein 1): disease-causing germline mutation(s), PMID:28866611
